GO term: negative regulation of gene expression via chromosomal CpG island methylation
Species: Rattus norvegicus
Database: Gene Ontology annotations
Description: An epigenetic gene regulation mechanism that negatively regulates gene expression by methylation of cytosine residues in chromosomal CpG islands. CpG islands are genomic regions that contain a high frequency of the CG dinucleotide associated with the transcription start site of genes.
Identifier: GO:0044027
Synonyms: DNA hypermethylation of CpG island; epigenetic regulation of gene expression via CpG island hypermethylation; hypermethylation of CpG island; negative regulation of gene expression via chromosomal CpG dinucleotide methylation; negative regulation of gene expression via chromosomal DNA cytosine methylation; negative regulation of gene expression via CpG island hypermethylation
Parent terms: is a negative regulation of gene expression, epigenetic
Aspect: biological process
Evidence codes: IBA biological aspect of ancestor; IDA direct assay; IEA electronic annotation; IMP mutant phenotype; ISO sequence orthology; ISS sequence or structural similarity

Genes annotated directly (16):
- Prmt5 (protein arginine methyltransferase 5): involved in, IMP PMID:22041901
- Mphosph8 (M-phase phosphoprotein 8): involved in, ISS; ISO
- Dnmt3a (DNA methyltransferase 3 alpha): acts upstream of or within, ISO | involved in, IEA; ISO; ISS PMID:12138111
- Brca1 (BRCA1, DNA repair associated): acts upstream of positive effect, ISO
- Mecp2 (methyl CpG binding protein 2): involved in, ISO
- Ehmt2 (euchromatic histone lysine methyltransferase 2): acts upstream of or within, ISO
- Uhrf1 (ubiquitin-like with PHD and ring finger domains 1): involved in, ISS; IBA; ISO
- Dnmt3l (DNA methyltransferase 3 like): acts upstream of or within, ISO
- Ctcf (CCCTC-binding factor): acts upstream of or within, ISO
- Zfp57 (zinc finger protein 57): involved in, ISO
- Wt1 (WT1 transcription factor): acts upstream of positive effect, ISO
- Usp7 (ubiquitin specific peptidase 7): involved in, ISS; ISO
- Dnmt1 (DNA methyltransferase 1): involved in, IDA PMID:12473678; IBA; IEA; ISO
- Myc (MYC proto-oncogene, bHLH transcription factor): acts upstream of positive effect, ISO
- Hells (helicase, lymphoid specific): involved in, ISO
- Zfp445 (zinc finger protein 445): involved in, IBA; IEA; ISO
